Organism: Xenopus tropicalis
Source: Alliance of Genome Resources disease annotations
Evidence codes: IEA electronic annotation

Associated genes (1):
- nin (ninein): implicated via orthology, IEA based on NIN (Hsa)

Disease: Seckel syndrome 7
A Seckel syndrome that has material basis in compound heterozygous mutation in the NIN gene on chromosome 14q22.
Identifier: DOID:0070011
Synonyms: NIN-RELATED CONDITION; SCKL7
Parent terms: is a Seckel syndrome
